PD085956
Homo sapiens, Probes & Drugs

Targets (6):
- CHIA (chitinase acidic): biochemical pActivity 6.16
- HSF1 (heat shock transcription factor 1): cellular pActivity 4.08
- TGR: biochemical pActivity 4.3
- RORC (RAR related orphan receptor C): biochemical pActivity 4.45
- DRD2 (dopamine receptor D2)
- MAPT (microtubule associated protein tau): biochemical pActivity 4.78
